MGAT4B
Homo sapiens, miEAA, NPInter mature

microRNAs (20):
- hsa-miR-301a-3p
- hsa-miR-152-3p
- hsa-miR-130a-3p
- hsa-miR-19b-1-5p
- hsa-miR-3666
- hsa-miR-1197
- hsa-miR-20b-3p
- hsa-miR-382-5p
- hsa-miR-149-3p
- hsa-miR-454-3p
- hsa-miR-130b-3p
- hsa-miR-362-5p
- hsa-miR-3064-3p
- hsa-miR-329-3p
- hsa-miR-370-3p
- hsa-miR-4295
- hsa-miR-193b-3p
- hsa-miR-491-3p
- hsa-miR-301b-3p
- hsa-miR-6504-3p
